Organism: Homo sapiens
Source: Probes & Drugs

Targets (4):
- HDAC3 (histone deacetylase 3): biochemical pActivity 4.34
- HDAC8 (histone deacetylase 8): biochemical pActivity 5.68
- HDAC1 (histone deacetylase 1): biochemical pActivity 4.35
- HDAC6 (histone deacetylase 6): biochemical pActivity 7.44; cellular pActivity 6.68

Compound: MPI_5a
